Plasmodium vivax malaria
Homo sapiens, Alliance of Genome Resources disease annotations

A malaria that is caused by the protozoan parasite Plasmodium vivax, which induces paroxysms at 48-hour intervals.

Identifier: DOID:12978
Synonyms: malaria by Plasmodium vivax; vivax malaria
Parent terms: is a malaria
Evidence codes: IAGP association of genotype and phenotype

Associated genes (1):
- ACKR1 (atypical chemokine receptor 1 (Duffy blood group)): implicated, IAGP
